20103679-ST3-B
Homo sapiens, Harmonizome dataset GeneSigDB Published Gene Signatures

Study: PMID:20103679
Link: http://genesigdb.org/genesigdb/signaturedetail.jsp?signatureId=20103679-ST3-B
Set type: PubMedID
Association: gene-PubMedID associations by PubMedID of publication reporting gene signature
Measurement: association by data aggregation

Genes (306):
AIM2, AKAP8, ANAPC11, ANAPC4, ANLN, APBB1, APPL1, ARAP1, ARHGAP35, ARHGEF2, ASPM, ATM, ATR, BAX, BBS4, BCAT1, BCL6, BIRC5, BLM, BORA, BRCA2, BRINP1, BRIP1, BTRC, BUB1,
BUB1B, BUB3, CABLES1, CADM1, CADM4, CALM1, CAMK2B, CCNA1, CCNB1, CCNB2, CCNB3, CCND1, CCND3, CCNE1, CCNE2, CCNF, CCNT2, CCP110, CDC16, CDC20, CDC25C, CDC34, CDC45, CDC6, CDCA2,
CDCA3, CDCA5, CDK1, CDK2AP1, CDK4, CDK5, CDK6, CDK7, CDKN1B, CDKN1C, CDKN2A, CDKN2B, CDT1, CEP55, CHAF1A, CHEK1, CHFR, CKAP2, CKS1B, CKS2, CLASP2, CLSPN, CREBL2, CSNK2A2, CUL3,
CUZD1, CYLD, DDIAS, DDIT3, DMBT1, DMTF1, DSCC1, DST, DTYMK, DUSP1, E2F1, E2F2, E2F3, E2F8, EDN1, EGFR, EML4, EPHB2, ERCC2, ERCC6L, ERH, EXO1, FANCD2, FBXO5, FH,
FMN2, FOXC1, FOXN3, FOXO4, FSD1, FYRD1, FZR1, GADD45B, GADD45GIP1, GAS2L3, GAS7, GTSE1, HASPIN, HAUS1, HBP1, HECTD3, HELLS, HERC5, HHEX, HMG20B, IGF1, ILF3, JMY, JUNB, KAT2B,
KATNA1, KIF11, KIF15, KIF23, KIFC1, KLLN, KMT5A, KPNA2, LATS2, LIG1, LIG4, LIN9, LZTS2, MAD1L1, MAD2L1, MAD2L2, MADD, MAP2K6, MAP9, MAPK1, MAPK6, MAPRE1, MCM3, MCM6, MCTS1,
MDM2, MFN2, MKI67, MLH3, MPHOSPH6, MPHOSPH8, MPHOSPH9, MRE11, MRPL41, MTSS1, MUTYH, MYCBP2, NASP, NBN, NCAPG, NCAPH, NCAPH2, NDE1, NEK1, NEK2, NEK6, NF1, NF2, NIPBL, NME1,
NOLC1, NOTCH2, NPM1, NPRL2, NUF2, NUMA1, NUSAP1, OSGIN2, PAM, PARD3B, PBK, PCNP, PCNT, PDPN, PDS5A, PDS5B, PLEKHO1, PLPP5, PML, PPM1D, PPM1G, PPP1CB, PPP5C, PPP6C, PRC1,
PRMT5, PRR5, PSMA1, PSMA2, PSMA5, PSMA6, PSMA7, PSMB1, PSMB2, PSMB3, PSMB6, PSMB9, PSMC1, PSMC3, PSMC4, PSMC5, PSMD1, PSMD14, PSMD4, PSMD6, PSME1, PSME2, PSME3, PSMF1, PTCH1,
PTEN, PTP4A1, PTPN11, PTPRC, PTTG1, RABGAP1, RAD21, RAD50, RAD51, RAD9A, RAN, RANBP1, RASSF2, RB1CC1, RBL1, RCC1, RCC2, RECK, RIF1, RUNX3, S100A6, SASS6, SEPTIN11, SEPTIN2, SEPTIN4,
SEPTIN9, SESN1, SFN, SGO2, SH3BP4, SIAH1, SIRT2, SKP1, SKP2, SMARCB1, SMC2, SMC3, SMC4, SMPD3, SPAG5, SPC25, SPECC1L, SPIN2B, STAG1, STAG2, STAT5B, STK11, SUV39H2, TACC3, TAF1,
TARDBP, TCF7L2, TENT4B, TERF1, TFDP1, TFDP2, TIPIN, TMEM8B, TP53, TPD52L1, TRIM13, TUBB, TUBE1, TUSC2, TXNIP, TXNL4A, TXNL4B, UBB, UBE2C, UBE2D1, UHRF1, UHRF2, VASH1, VWA5A, WWOX,
XRN1, ZNF830, ZNRD2, ZWILCH, ZWINT, ZZEF1
